# CCNT1

Organism: Homo sapiens
Source: miEAA, TransmiR Transcription factors precursor

microRNAs (4):
- hsa-mir-12136
- hsa-mir-10396a
- hsa-mir-3648-2
- hsa-mir-4485
